Phenotype: Decreased total CD4+ T cell proportion
Species: Homo sapiens
Database: Human Phenotype Ontology gene annotations
Description: Abnormal decrease of helper CD3+CD4+ T cells, measured as percentage of total CD3+ T cells in the blood, compared to a reference range for a given sex and age-group. These are usually measured within the TCR alpha/beta positive population.
Identifier: HP:0032218
Synonyms: Decreased helper T cell proportion; Decreased proportion circulating T-helper cells; Decreased proportion of CD4+ cells; Decreased proportion of CD4+ T cells; Decreased proportion of CD4-positive helper T cells; Decreased proportion of CD4-positive T cells
Parent terms: is a Decreased total CD4+ T cell number

Genes with this phenotype in their diseases (49):
- LCP2 (lymphocyte cytosolic protein 2): immunodeficiency 81 (OMIM:619374, 1/1)
- LEPR (leptin receptor): Obesity due to leptin receptor gene deficiency (ORPHA:179494, very frequent)
- IRF4 (interferon regulatory factor 4): immunodeficiency 131 (OMIM:621097, 1/3)
- CD4 (CD4 molecule): immunodeficiency 79 (OMIM:619238, 1/1)
- SEC61A1 (SEC61 translocon subunit alpha 1): hyperuricemic nephropathy, familial juvenile type 4 (OMIM:617056, 1/6)
- FOXN1 (forkhead box N1): T-cell immunodeficiency, congenital alopecia, and nail dystrophy (OMIM:601705)
- POLD1 (DNA polymerase delta 1, catalytic subunit): immunodeficiency 120 (OMIM:620836, 4/4)
- WAS (WASP actin nucleation promoting factor): Wiskott-Aldrich syndrome (OMIM:301000, 11/54)
- PIK3CD (phosphatidylinositol-4,5-bisphosphate 3-kinase catalytic subunit delta): Combined immunodeficiency with facio-oculo-skeletal anomalies (ORPHA:221139, frequent)
- LCK (LCK proto-oncogene, Src family tyrosine kinase): severe combined immunodeficiency due to LCK deficiency (OMIM:615758, 1/1)
- FAS (Fas cell surface death receptor): Autoimmune lymphoproliferative syndrome (ORPHA:3261, occasional)
- CD3E (CD3 epsilon subunit of T-cell receptor complex): immunodeficiency 18 (OMIM:615615, 1/1)
- KNSTRN (kinetochore localized astrin (SPAG5) binding protein): Combined immunodeficiency with facio-oculo-skeletal anomalies (ORPHA:221139, frequent)
- IVNS1ABP (influenza virus NS1A binding protein): immunodeficiency 70 (OMIM:618969, 1/4)
- UNC119 (unc-119 lipid binding chaperone): idiopathic CD4 lymphocytopenia (OMIM:615518, 3/3)
- LEP (leptin): Obesity due to congenital leptin deficiency (ORPHA:66628, very frequent)
- PGM3 (phosphoglucomutase 3): PGM3-CDG (ORPHA:443811, very frequent)
- CIITA (class II major histocompatibility complex transactivator): Immunodeficiency by defective expression of MHC class II (ORPHA:572, frequent)
- PTCRA (pre T cell antigen receptor alpha): immunodeficiency 126, susceptibility to (OMIM:620931, 1/1)
- AK2 (adenylate kinase 2): reticular dysgenesis (OMIM:267500, 1/1)
- IL2RG (interleukin 2 receptor subunit gamma): T-B+NK- severe combined immunodeficiency due to gamma chain deficiency (ORPHA:276, very frequent); combined T cell and B cell immunodeficiency (OMIM:312863)
- LAT (linker for activation of T cells): severe combined immunodeficiency due to LAT deficiency (OMIM:617514, 2/3)
- DIAPH1 (diaphanous related formin 1): Progressive microcephaly-seizures-cortical blindness-developmental delay syndrome (ORPHA:477814, occasional)
- RASGRP1 (RAS guanyl releasing protein 1): immunodeficiency 64 (OMIM:618534, 2/2)
- ITPR3 (inositol 1,4,5-trisphosphate receptor type 3): immunodeficiency 133 (OMIM:621254, 2/4)
- IKBKB (inhibitor of nuclear factor kappa B kinase subunit beta): immunodeficiency 15a (OMIM:618204, 2/2)
- MYC (MYC proto-oncogene, bHLH transcription factor): Burkitt lymphoma (ORPHA:543, occasional)
- RFXANK (regulatory factor X associated ankyrin containing protein): Immunodeficiency by defective expression of MHC class II (ORPHA:572, frequent); MHC class II deficiency 2 (OMIM:620815, 1/1)
- NHEJ1 (non-homologous end joining factor 1): Cernunnos-XLF deficiency (OMIM:611291, 2/2)
- MAGT1 (magnesium transporter 1): X-linked immunodeficiency with magnesium defect, Epstein-Barr virus infection and neoplasia (OMIM:300853, 3/3)
- DOCK8 (dedicator of cytokinesis 8): combined immunodeficiency due to DOCK8 deficiency (OMIM:243700, 11/11)
- ATM (ATM serine/threonine kinase): ataxia telangiectasia (OMIM:208900)
- TOM1 (target of myb1 membrane trafficking protein): immunodeficiency 85 and autoimmunity (OMIM:619510, 1/2)
- CASP10 (caspase 10): Autoimmune lymphoproliferative syndrome (ORPHA:3261, occasional)
- RFXAP (regulatory factor X associated protein): MHC class II deficiency 4 (OMIM:620817, 4/4); Immunodeficiency by defective expression of MHC class II (ORPHA:572, frequent)
- EPG5 (ectopic P-granules 5 autophagy tethering factor): Vici syndrome (OMIM:242840)
- GUK1 (guanylate kinase 1): mitochondrial DNA depletion syndrome-21 (OMIM:621071, 3/4)
- DEF6 (DEF6 guanine nucleotide exchange factor): immunodeficiency 87 and autoimmunity (OMIM:619573, 4/4)
- BLM (BLM RecQ like helicase): Bloom syndrome (ORPHA:125, frequent)
- NSMCE3 (NSE3 component of SMC5/6 complex): lung disease, immunodeficiency, and chromosome breakage syndrome; (OMIM:617241, 3/3)
- ATP6AP2 (ATPase H+ transporting accessory protein 2): congenital disorder of glycosylation, type IIr (OMIM:301045)
- RFX5 (regulatory factor X5): Immunodeficiency by defective expression of MHC class II (ORPHA:572, frequent)
- ITK (IL2 inducible T cell kinase): lymphoproliferative syndrome 1 (OMIM:613011, 2/2)
- SASH3 (SAM and SH3 domain containing 3): immunodeficiency 102 (OMIM:301082, 3/4)
- FASLG (Fas ligand): Autoimmune lymphoproliferative syndrome (ORPHA:3261, occasional)
- IL7R (interleukin 7 receptor): T-B+NK+ severe combined immunodeficiency due to IL-7Ralpha deficiency (ORPHA:169154, frequent)
- COPG1 (coat protein complex I subunit gamma 1): immunodeficiency 128 (OMIM:620983, 5/5)
- MAN2B2 (mannosidase alpha class 2B member 2): Congenital disorder of glycosylation, type 1EE (OMIM:621140, 1/1)
- EXTL3 (exostosin like glycosyltransferase 3): Skeletal dysplasia-T-cell immunodeficiency-developmental delay syndrome (ORPHA:508533, occasional)
